# EPO Signaling Pathway

Organism: Rattus norvegicus
Source: PathWhiz, Enrichment Map gene sets
Note: members projected from human orthologs

Genes (17):
Stat5a, Jak2, Plcg1, Grb2, Shc1, Jun, Epor, Mapk8, Mapk3, Elk1, Fos, Raf1, Sos1, Epo, Ptpn6, Hras, Map2k1

Identifier: PW070692
